Organism: Homo sapiens
Source: Enrichr library DisGeNET
Set type: genes associated with a disease
Resource: https://www.disgenet.org

Genes (13):
- CTLA4 (cytotoxic T-lymphocyte associated protein 4)
- VWF (von Willebrand factor)
- ADAMTS13 (ADAM metallopeptidase with thrombospondin type 1 motif 13)
- IL6 (interleukin 6)
- CSF2 (colony stimulating factor 2)
- CD40LG (CD40 ligand)
- IL17A (interleukin 17A)
- LAMC2 (laminin subunit gamma 2)
- IFNG (interferon gamma)
- IL1RN (interleukin 1 receptor antagonist)
- TGFB1 (transforming growth factor beta 1)
- STAT5B (signal transducer and activator of transcription 5B)
- FCGR2B (Fc gamma receptor IIb)

Gene list: Thrombocytopenic purpura
